Cell type: Cycling cells, Epithelium
Species: Mus musculus
Database: singleCellBase
Papers: A large pool of actively cycling progenitors orchestrates self-renewal and injury repair of an ectodermal appendage
Tissue: Epithelium

Markers, PMID 31481792 (6):
- Birc5 (baculoviral IAP repeat-containing 5)
- Ccnb1 (cyclin B1)
- Ccnb2 (cyclin B2)
- Cdc20 (cell division cycle 20)
- Top2a (topoisomerase (DNA) II alpha)
- Ung (uracil DNA glycosylase)
